Organism: Mus musculus
Source: Gene Ontology annotations
Aspect: biological process
Evidence codes: IEA electronic annotation; ISO sequence orthology

Genes annotated directly (1):
- Plk1 (polo like kinase 1): involved in, IEA; ISO

GO term: positive regulation of mitotic nuclear envelope disassembly
Any process that activates or increases the frequency, rate or extent of mitotic nuclear envelope disassembly.
Identifier: GO:1905559
Synonyms: positive regulation of mitotic nuclear envelope breakdown; positive regulation of mitotic nuclear envelope catabolism; positive regulation of mitotic nuclear envelope degradation; up regulation of mitotic nuclear envelope breakdown; up regulation of mitotic nuclear envelope catabolism; up regulation of mitotic nuclear envelope degradation
Parent terms: is a positive regulation of cellular component organization; is a positive regulation of cell cycle process; is a regulation of mitotic nuclear envelope disassembly
Regulates: positively regulates mitotic nuclear membrane disassembly
